MP_SHORTENED_QT_INTERVAL
Mus musculus, MSigDB 2026.2.Mm, Mammalian Phenotype Ontology

decrease in the length of time required for ventricular depolarization and repolarization to occur, usually as a result of increased repolarization time, and is measured from the beginning of the QRS complex to the end of the T wave

Exact source: MP:0003900

Members (21):
Gja1, Casz1, Scn5a, Ebf2, Rnf10, Fsd2, Clcnkb, Cdh13, Elovl5, Dhx15, Setd3, Igfbp3, Usp35, Metap1, Ppp2r5c, Pierce2, Strip2, Morc4, Dnajc5b, Ube4a, Stambp
